regulation of DNA replication
Caenorhabditis elegans, Gene Ontology annotations

Any process that modulates the frequency, rate or extent of DNA replication.

Identifier: GO:0006275
Parent terms: is a regulation of DNA metabolic process
Regulates: regulates DNA replication
Child terms with annotated genes: negative regulation of DNA replication (5); positive regulation of DNA replication (7); regulation of DNA-templated DNA replication (12)
Aspect: biological process
Evidence codes: IEA electronic annotation

Genes annotated directly (1):
- pcn-1 (Proliferating cell nuclear antigen): involved in, IEA

Further genes annotated to more specific terms (15):
cdk-4 mtss-1 gmn-1 dog-1 dbl-1 cyd-1 lin-35 tipn-1 cki-1 cdt-1 athp-2 lon-1 fcd-2 tim-1 atz-1
